GO term: regulation of DNA-templated transcription
Species: Candida albicans SC5314
Database: Gene Ontology annotations
Description: Any process that modulates the frequency, rate or extent of cellular DNA-templated transcription.
Identifier: GO:0006355
Synonyms: regulation of cellular transcription, DNA-dependent; regulation of transcription, DNA-dependent; regulation of transcription, DNA-templated
Parent terms: is a regulation of gene expression; is a regulation of RNA biosynthetic process
Regulates: regulates DNA-templated transcription
Child terms with annotated genes: regulation of transcription by galactose (4); regulation of transcription by RNA polymerase I (7); regulation of transcription by RNA polymerase II (279); regulation of transcription by RNA polymerase III (3); regulation of mating-type specific transcription, DNA-templated (2); regulation of DNA-templated transcription elongation (10); negative regulation of DNA-templated transcription (50); positive regulation of DNA-templated transcription (163); carbon catabolite regulation of transcription (8); regulation of transcription by glucose (3); regulation of DNA-templated transcription initiation (6)
Aspect: biological process
Evidence codes: IBA biological aspect of ancestor; IEA electronic annotation; IGI genetic interaction; IMP mutant phenotype; ISO sequence orthology; ISS sequence or structural similarity

Genes annotated directly (111):
- AAF1 (C2H2-type transcription factor AAF1): acts upstream of or within, IGI with SGD:S000000911, SGD:S000001458 PMID:16321041
- ADA2 (chromatin-binding transcription regulator): acts upstream of or within, ISS PMID:15964282
- ADR1 (DNA-binding transcription factor): acts upstream of or within, ISS PMID:15964282
- AFT2 (Aft2p): acts upstream of or within, ISS PMID:20595261
- ARG81 (Arg81p): acts upstream of or within, ISS PMID:15964282
- BAS1 (Myb-related transcription factor BAS1): acts upstream of or within, ISS PMID:15964282
- BCR1 (transcription factor BCR1): acts upstream of or within, IMP PMID:16839200; ISS PMID:15964282
- BRE1 (E3 ubiquitin-protein ligase): acts upstream of or within, ISS PMID:15964282
- CAALFM_C102720WA (uncharacterized protein): acts upstream of or within, ISS PMID:15964282
- CAALFM_C104510WA (uncharacterized protein): acts upstream of or within, ISS PMID:15964282
- CAALFM_C104560WA (ubiquitin-protein ligase): acts upstream of or within, ISS PMID:15964282
- CAALFM_C200640WA (uncharacterized protein): acts upstream of or within, ISS PMID:15964282
- CAALFM_C201870CA (uncharacterized protein): acts upstream of or within, ISS PMID:15964282
- CAALFM_C202630WA (uncharacterized protein): acts upstream of or within, ISS PMID:15964282
- CAALFM_C207040WA (uncharacterized protein): acts upstream of or within, ISS PMID:15964282
- CAALFM_C301220WA (uncharacterized protein): acts upstream of or within, ISS PMID:15964282
- CAALFM_C404510WA (transcription factor TFIIIC subunit): acts upstream of or within, ISS PMID:15964282
- CAALFM_C407150WA (uncharacterized protein): acts upstream of or within, ISS PMID:15964282
- CAALFM_C504410CA (uncharacterized protein): acts upstream of or within, ISS PMID:15964282 | involved in, IBA
- CAALFM_C601920CA (uncharacterized protein): acts upstream of or within, ISS PMID:15964282
- CAALFM_CR02120CA (uncharacterized protein): acts upstream of or within, ISS PMID:15964282
- CAALFM_CR02510WA (uncharacterized protein): acts upstream of or within, ISS PMID:15964282
- CAALFM_CR03240CA (uncharacterized protein): acts upstream of or within, ISS PMID:15964282
- CAALFM_CR03310CA (uncharacterized protein): acts upstream of or within, ISS PMID:15964282
- CAP1 (DNA-binding transcription factor): acts upstream of or within, IMP PMID:9922230; ISS PMID:15964282; ISO PMID:18759110; IEA
- CAP4 (Cap4p): acts upstream of or within, IEA; ISO PMID:18759110
- CAS1 (ATP-dependent DNA helicase): acts upstream of or within, ISS PMID:15964282
- CAS5 (Cas5p): acts upstream of or within, ISS PMID:15964282
- CPH1 (homeodomain family transcription factor): acts upstream of or within, IMP PMID:11595734; ISS PMID:15964282
- CPH2 (Cph2p): acts upstream of or within, IMP PMID:11595734; ISS PMID:15964282
- CRZ1 (DNA-binding transcription factor): acts upstream of or within, IGI with SGD:S000004972 PMID:16468987; ISS PMID:15557662
- CRZ2 (Crz2p): acts upstream of or within, ISS PMID:15964282
- CWT1 (Cwt1p): acts upstream of or within, ISO PMID:18759110
- CZF1 (Zn(II)2Cys6 transcription factor CZRF1): acts upstream of or within, ISS PMID:15964282
- ECM22 (Ecm22p): acts upstream of or within, IEA; ISS PMID:15964282
- EFG1 (KilA-N domain-containing central transcriptional regulator EFG1): acts upstream of or within, IMP PMID:11595734; IMP PMID:11395474; IMP PMID:12492856
- FCR1 (Fcr1p): acts upstream of or within, ISS PMID:15964282; IEA
- FCR3 (Fcr3p): acts upstream of or within, ISS PMID:15964282; ISO PMID:18759110
- FGR15 (Fgr15p): acts upstream of or within, ISS PMID:15964282
- FGR17 (Fgr17p): acts upstream of or within, IEA; ISS PMID:15964282
- FGR27 (Fgr27p): acts upstream of or within, ISS PMID:15964282
- GAL4 (galactose-responsive transcription factor): acts upstream of or within, ISS PMID:15964282
- GCN4 (amino acid starvation-responsive transcription factor): acts upstream of or within, ISS PMID:15964282
- HAC1 (transcription factor): acts upstream of or within, ISS PMID:15964282
- HAP5 (Hap5p): acts upstream of or within, IMP PMID:16215174; IGI with SGD:S000005885 PMID:16215174; ISS PMID:16215174
- KCS1 (inositol polyphosphate kinase): acts upstream of or within, ISS PMID:15964282
- LYS14 (Lys14p): acts upstream of or within, ISS PMID:15964282
- LYS142 (Lys142p): acts upstream of or within, IEA; ISS PMID:15964282
- LYS143 (Lys143p): acts upstream of or within, IEA; ISS PMID:15964282
- LYS144 (Lys144p): acts upstream of or within, ISS PMID:15964282
- MCM1 (transcription factor): acts upstream of or within, ISS PMID:15964282
- MDM34 (ERMES complex subunit): acts upstream of or within, ISS PMID:15964282
- MET32: acts upstream of or within, ISS PMID:15964282
- MIG1 (transcription factor): acts upstream of or within, ISS PMID:15964282
- MIG2: acts upstream of or within, ISS PMID:15964282
- MRR2 (Mrr2p): acts upstream of or within, ISS PMID:15964282; ISO PMID:18759110
- MSB1 (Msb1p): acts upstream of or within, IGI with SGD:S000000911, SGD:S000001458 PMID:16321041
- MSN4 (stress-responsive transcriptional activator): acts upstream of or within, ISS PMID:15964282
- NDE1 (NADH-ubiquinone reductase (H(+)-translocating)): acts upstream of or within, ISS PMID:15964282
- NRG1 (Nrg1p): acts upstream of or within, ISS PMID:15964282
- OFI1 (Ofi1p): acts upstream of or within, ISS PMID:15964282
- PPR1 (Ppr1p): acts upstream of or within, IEA; ISS PMID:15964282
- PZF1 (Pzf1p): acts upstream of or within, ISS PMID:15964282
- RAD18 (E3 ubiquitin-protein ligase): acts upstream of or within, ISS PMID:15964282
- RHA1: acts upstream of or within, IMP PMID:34849863; IEA
- RIM101 (alkaline-responsive transcriptional regulator): acts upstream of or within, ISS PMID:15964282
- RRN11 (Rrn11p): acts upstream of or within, ISS PMID:15964282
- RTG3 (Rtg3p): acts upstream of or within, ISS PMID:15964282
- SEF1 (Sef1p): acts upstream of or within, IEA; ISS PMID:15964282 | involved in, IBA
- SEF2 (Sef2p): acts upstream of or within, IEA | involved in, IBA
- SIP5 (Sip5p): acts upstream of or within, ISS PMID:15964282
- SNF2 (SWI/SNF catalytic subunit): acts upstream of or within, IMP PMID:16647065; IEA
- SNF6: acts upstream of or within, IMP PMID:29152582
- SPT14 (phosphatidylinositol N-acetylglucosaminyltransferase): acts upstream of or within, ISS PMID:15964282
- STB5 (Stb5p): acts upstream of or within, IEA; ISS PMID:15964282; ISO PMID:18759110
- STP4 (Stp4p): acts upstream of or within, ISS PMID:15964282
- SWI1 (Swi1p): acts upstream of or within, IMP PMID:16647065
- TAF14 (TATA-binding protein-associated factor): acts upstream of or within, ISS PMID:15964282
- TAF145 (Taf145p): acts upstream of or within, ISS PMID:15964282
- TEA1 (Tea1p): acts upstream of or within, IEA; ISS PMID:15964282
- TEC1 (transcription factor TEC1): acts upstream of or within, IMP PMID:16839200; IGI with SGD:S000000911, SGD:S000001458 PMID:16321041; ISS PMID:15964282
- TFB3 (TFIIH/NER complex subunit): acts upstream of or within, ISS PMID:15964282
- THI20 (trifunctional hydroxymethylpyrimidine kinase/phosphomethylpyrimidine kinase/thiaminase): acts upstream of or within, ISS PMID:15964282
- TRY4 (Try4p): acts upstream of or within, ISS PMID:15964282
- UGA3 (Uga3p): acts upstream of or within, IEA; ISS PMID:15964282
- UGA33 (Uga33p): acts upstream of or within, ISS PMID:15964282
- UME6 (Zn(II)2Cys6 transcription factor UME6): acts upstream of or within, IMP PMID:19054126; IMP PMID:18216277; IEA; ISS PMID:15964282
- UME7 (DNA-binding transcriptional regulator): acts upstream of or within, IEA; ISS PMID:15964282
- WAR1 (War1p): acts upstream of or within, ISO PMID:18759110 | involved in, IBA
- WOR1 (transcription factor WOR1): acts upstream of or within, IMP PMID:16899543; IMP PMID:16905649; IGI with SGD:S000000911, SGD:S000001458 PMID:16321041
- ZCF10 (Zcf10p): acts upstream of or within, IEA; ISS PMID:15964282
- ZCF14 (Zcf14p): acts upstream of or within, IEA; ISS PMID:15964282
- ZCF17 (Zcf17p): acts upstream of or within, IEA; ISS PMID:15964282
- ZCF18 (Zcf18p): acts upstream of or within, IEA; ISS PMID:15964282
- ZCF19 (Zcf19p): acts upstream of or within, IEA | involved in, IBA
- ZCF2 (Zcf2p): acts upstream of or within, IMP PMID:23417561; IEA; ISS PMID:15964282 | involved in, IBA
- ZCF25 (Zcf25p): acts upstream of or within, IEA; ISS PMID:15964282
- ZCF26 (Zcf26p): acts upstream of or within, IEA; ISS PMID:15964282
- ZCF27 (Zcf27p): acts upstream of or within, ISS PMID:15964282; IEA
- ZCF28 (Zcf28p): acts upstream of or within, ISS PMID:15964282
- ZCF35 (Zcf35p): acts upstream of or within, IEA; ISO PMID:18759110
- ZCF38 (Zcf38p): acts upstream of or within, IEA; ISS PMID:15964282
- ZCF39 (Zcf39p): acts upstream of or within, ISS PMID:15964282 | involved in, IBA
- ZCF4 (Zcf4p): acts upstream of or within, IEA; ISS PMID:15964282
- ZCF5 (Zcf5p): acts upstream of or within, IEA; ISS PMID:15964282
- ZCF6 (Zcf6p): acts upstream of or within, IEA; ISS PMID:15964282
- ZCF9 (Zcf9p): acts upstream of or within, IEA; ISS PMID:15964282
- ZFU2 (Zfu2p): acts upstream of or within, ISS PMID:15964282
- ZMS1: acts upstream of or within, ISS PMID:15964282
- ZNC1 (Znc1p): acts upstream of or within, ISS PMID:15964282
- ZPR1 (zinc finger-containing protein): acts upstream of or within, ISS PMID:15964282

Genes annotated directly: acts upstream of or within, IEA (54):
- CAALFM_C400390WA (chromatin-binding transcription coactivator)
- ADAEC (Adaecp)
- CUP9 (transcription factor CUP9)
- EAF7 (Eaf7p)
- ZCF29 (Zcf29p)
- ARG83 (Arg83p)
- SUT1 (Sut1p)
- ARO80 (Aro80p)
- CAALFM_C205770WA (uncharacterized protein)
- RCA1 (Rca1p)
- RFX1 (Rfx1p)
- SAS2 (Sas2p)
- HAL9 (Hal9p)
- EAF3 (Eaf3p)
- ZCF23 (Zcf23p)
- MET28 (Met28p)
- CAALFM_C208950WA (uncharacterized protein)
- SKN7 (kinase-regulated stress-responsive transcription factor)
- WOR4 (Wor4p)
- POL5 (DNA-directed DNA polymerase)
- ZCF15 (Zcf15p)
- CUP2 (Cup2p)
- CAALFM_C111690WA (uncharacterized protein)
- ZCF3 (Zcf3p)
- HCM1 (Hcm1p)
- SAS3 (Sas3p)
- CAALFM_C600640CA (TFIIH/NER complex subunit)
- CAALFM_CR03330WA (uncharacterized protein)
- ZCF1 (Zcf1p)
- NOT5 (CCR4-NOT core subunit)
- RON1
- HIR1 (Hir1p)
- ZCF13 (Zcf13p)
- MED15 (Med15p)
- CAALFM_C202530WA (uncharacterized protein)
- HAP2 (Hap2p)
- CAALFM_C103460CA (uncharacterized protein)
- ZCF30 (Zcf30p)
- GZF3 (Gzf3p)
- YOX1 (Yox1p)
- HIR2
- CTR9
- CAALFM_C502780WA (uncharacterized protein)
- WOR2 (Zn(II)2Cys6 transcription factor WOR2)
- UGA32 (Uga32p)
- YAF9 (Yaf9p)
- CAALFM_C601850WA (uncharacterized protein)
- RTT109 (H3 histone acetyltransferase)
- ZCF11 (Zcf11p)
- ZCF16 (Zcf16p)
- SOH1 (Soh1p)
- ZCF7 (Zcf7p)
- ZCF22 (Zcf22p)
- CAALFM_C100330CA (CCR4-NOT core subunit)

Genes annotated directly: involved in, IBA (21):
ARP5, ARP8, BDF1, CAALFM_C105750CA, CAALFM_C205510CA, CAALFM_C208540CA, CAALFM_C400260WA, CAALFM_C502620CA, CAALFM_C503560WA, CAALFM_C603550CA, HAT2, HMT1, LEU3, NBN1, PHO23, SET2, SET3, TRA1, UME1, UTP4, ZCF31

Further genes annotated to more specific terms (214):
RTG1, SPT5, SSN8, ARP9, CAALFM_C306150WA, CAALFM_C302260CA, MED9, RAD9, HAP31, CTA4, CAALFM_C301310WA, MBP1, CTA7, MED5, NUP85, SUC1, CAALFM_C402960WA, CAALFM_C602690CA, ZCF21, SPT7, CAALFM_C201490CA, TPK2, PHO4, GPX3, HOT1,
CAALFM_C602310WA, CAALFM_C204130WA, RSC58, NCB2, ESS1, TRY6, MED14, PUT3, CAALFM_C204620WA, NGG1, CDC73, SSN3, ZCF32, CAALFM_CR00750CA, HMO1, RVB1, TBF1, SIN3, CAF16, SRB8, SWI6, CAALFM_C109110WA, SSN6, PWP1, CDC68,
CAALFM_C210700CA, CKB1, JIP5, CTF1, UPC2, CAALFM_CR06780WA, TRY3, MED21, CTA1, SFL2, CAALFM_C205640WA, HIR3, NOT3, GLN3, FLO8, CAALFM_C306350WA, HAP42, RPT4, ASH1, SWI4, HDA1, HAP43, CTA8, CSR1, CAALFM_C107340WA,
SFP1, TFG1, ESA1, MED4, CMK2, HST3, RBF1, HAP41, CAALFM_C209880CA, MED1, ZCF20, IFH1, CTA3, SRB9, RRP8, ROB1, GLE1, GAT1, RSC9, HST7, CKA1, MAC1, CAALFM_CR00430CA, RVB2, CAALFM_C601040CA,
HRK1, MNL1, EFH1, CAALFM_CR03510WA, CAALFM_C205860CA, CAALFM_C303100CA, TYE7, CAALFM_C700070CA, CAALFM_C202110CA, ISW2, CYR1, DAL81, YBP1, CAALFM_C304540CA, MED11, ACE2, GRF10, BUR2, MSS11, FKH2, UTP15, MTLALPHA2, MED7, RPN4, CAALFM_C114080WA,
RLM1, RSC8, MTLA1, MED19, FUN30, CAALFM_C101300WA, CAALFM_C601220CA, ARP4, STP1, MRR1, MTLALPHA1, SFL1, MED16, TRY2, MAF1, INO2, CAALFM_C101820CA, CBK1, CAT8, OPI1, SPT23, RPD3, REP1, NGS1, CAALFM_C307050WA,
YPK1, CAALFM_C702110WA, SNF5, RFX2, GCN5, CAALFM_C207370WA, SPT20, MED20, MET4, SFU1, CAALFM_C505150CA, HAP3, GLC7, INO4, SWC4, MED17, NAN1, KIN28, TOR1, EPL1, HMS1, NDT80, TAC1, CTA26, CAALFM_C202120WA,
CAALFM_C306170CA, FHL1, SNF1, CGA1, MTLA2, BRG1, CTA24, IRF1, ZCF8, RGT1, CTA2, CTM1, MED18, CAALFM_C104090CA, TSA1B, TRY5, AHR1, ASG1, GPA2, SFH1, SKO1, CTA9, TCC1, TSA1, SHA3,
GCR3, MED22, STH1, TUP1, CKB2, CTA6, RFG1, MED8, ZCF24, MED10, SPP1, CDC5, STP2, CAALFM_CR02430CA
